SLC6A15 (Homo sapiens): relations recorded in curated interaction databases

SLC6A15 interacts with ACSL4 (IntAct/BioGRID) [PMID 28514442, 33961781]; ADIPOR2 (BioGRID) [PMID 35993436]; AFDN (BioGRID) [PMID 34079125]; AGPAT2 (IntAct/BioGRID) [PMID 28514442, 33961781]; AGPAT3 (IntAct/BioGRID) [PMID 28514442, 33961781]; ALG8 (IntAct/BioGRID) [PMID 28514442]; ANKFY1 (BioGRID) [PMID 34079125]; AP2B1 (BioGRID) [PMID 34079125]; ARF6 (BioGRID) [PMID 34079125]; ARL1 (BioGRID) [PMID 35844135]; ARL6IP5 (IntAct/BioGRID) [PMID 28514442]; ATG12 (BioGRID) [PMID 34079125]; ATG9A (BioGRID) [PMID 34369648]; ATP2A1 (BioGRID) [PMID 34079125]; ATP8B2 (IntAct/BioGRID) [PMID 28514442]; B3GAT1 (BioGRID) [PMID 34079125]; BCAP31 (BioGRID) [PMID 34079125]; BET1 (IntAct/BioGRID) [PMID 29568061]; C11orf52 (BioGRID) [PMID 34079125]; CANX (IntAct/BioGRID) [PMID 29568061, 35271311]; CAV1 (IntAct/BioGRID) [PMID 28514442, 33961781, 34079125]; CDC42 (BioGRID) [PMID 31871319]; CENPA (BioGRID) [PMID 34079125]; CFTR (IntAct) [PMID 36012204]; CKAP4 (BioGRID) [PMID 34079125].
SLC6A15 interacts with COX8A (BioGRID) [PMID 34079125]; CUL4A (BioGRID) [PMID 32235678]; CXADR (BioGRID) [PMID 34079125]; DIRAS3 (BioGRID) [PMID 34079125]; DNAJC5 (BioGRID) [PMID 33957083]; EBAG9 (BioGRID) [PMID 34079125]; EBP (IntAct/BioGRID) [PMID 28514442]; EEA1 (IntAct/BioGRID) [PMID 29568061]; EGFR (IntAct/BioGRID) [PMID 35384245]; ELOVL5 (BioGRID) [PMID 34079125]; EPB41L4A (BioGRID) [PMID 34079125]; EPHA3 (IntAct/BioGRID) [PMID 35384245]; EPHA4 (IntAct/BioGRID) [PMID 35384245]; EPHA5 (IntAct/BioGRID) [PMID 35384245]; ERGIC1 (BioGRID) [PMID 34079125]; ERGIC2 (BioGRID) [PMID 34079125]; EZR (BioGRID) [PMID 34079125]; FGFR2 (IntAct/BioGRID) [PMID 35384245]; FGFR4 (IntAct/BioGRID) [PMID 35384245]; FHIP1B (IntAct) [PMID 34882091]; FLOT1 (BioGRID) [PMID 34079125]; FZD7 (IntAct) [PMID 32296183]; GARRE1 (BioGRID) [PMID 29395067]; GJA1 (BioGRID) [PMID 34079125]; GJD3 (BioGRID) [PMID 34079125].
SLC6A15 interacts with GOLGA1 (BioGRID) [PMID 34079125]; GOLGA5 (IntAct/BioGRID) [PMID 28514442, 33961781]; GPAT3 (IntAct/BioGRID) [PMID 28514442, 33961781]; GPR89A (IntAct/BioGRID) [PMID 28514442, 33961781]; GPR89B (BioGRID) [PMID 28514442, 33961781]; HACD2 (IntAct/BioGRID) [PMID 28514442, 33961781]; HRAS (IntAct) [PMID 30194290]; HSD17B11 (BioGRID) [PMID 34079125]; HSD3B7 (BioGRID) [PMID 34079125]; KCNK3 (IntAct) [PMID 36012204]; KIF2C (BioGRID) [PMID 35271311]; KLHL36 (IntAct/BioGRID) [PMID 28514442, 33961781]; KRAS (IntAct/BioGRID) [PMID 30194290, 34079125]; LAMP1 (IntAct/BioGRID) [PMID 29568061, 34079125]; LAMP2 (BioGRID) [PMID 34079125]; LAMP3 (BioGRID) [PMID 34079125]; LAMTOR1 (BioGRID) [PMID 34079125]; LMAN1 (BioGRID) [PMID 34079125]; LMBR1L (BioGRID) [PMID 31073040]; LNX1 (BioGRID) [PMID 22889411]; LRRC59 (BioGRID) [PMID 32788342]; LYN (BioGRID) [PMID 34079125]; MARCKS (BioGRID) [PMID 34079125]; MFAP1 (BioGRID) [PMID 35271311]; NCOA1 (BioGRID) [PMID 35271311].
SLC6A15 interacts with NOMO1 (BioGRID) [PMID 33961781]; NRAS (IntAct/BioGRID) [PMID 30194290, 30639242]; NRM (IntAct) [PMID 32296183]; NTRK1 (IntAct/BioGRID) [PMID 35384245]; NTRK2 (IntAct/BioGRID) [PMID 35384245]; NTRK3 (IntAct/BioGRID) [PMID 35384245]; OCLN (BioGRID) [PMID 34079125]; PARD3 (BioGRID) [PMID 34079125]; PHB1 (BioGRID) [PMID 27025967]; PIGU (IntAct/BioGRID) [PMID 28514442]; PIP4P1 (BioGRID) [PMID 35271311]; PKHD1 (BioGRID) [PMID 34079125]; PLGRKT (IntAct) [PMID 29568061]; PPM1H (IntAct/BioGRID) [PMID 27880917]; PTPRA (BioGRID) [PMID 32062451]; PTRH2 (IntAct/BioGRID) [PMID 28514442, 29568061, 33961781]; PXMP2 (IntAct/BioGRID) [PMID 28514442, 33961781]; RAB11A (BioGRID) [PMID 34079125, 35271311, 37232246]; RAB14 (BioGRID) [PMID 35271311]; RAB1A (BioGRID) [PMID 35271311]; RAB25 (BioGRID) [PMID 37232246]; RAB2A (BioGRID) [PMID 34079125]; RAB35 (BioGRID) [PMID 34079125]; RAB3B (BioGRID) [PMID 34079125]; RAB4A (BioGRID) [PMID 34079125, 37232246].
SLC6A15 interacts with RAB5A (IntAct/BioGRID) [PMID 29568061, 34079125]; RAB5C (BioGRID) [PMID 34079125]; RAB7A (BioGRID) [PMID 34432599]; RAB9A (IntAct/BioGRID) [PMID 29568061, 34079125]; RAC1 (BioGRID) [PMID 31871319]; RAC2 (BioGRID) [PMID 31871319]; RAC3 (BioGRID) [PMID 31871319]; RHOA (BioGRID) [PMID 31871319]; RHOB (BioGRID) [PMID 31871319, 34079125]; RHOC (BioGRID) [PMID 31871319]; RHOD (BioGRID) [PMID 31871319]; RHOF (BioGRID) [PMID 31871319]; RHOG (BioGRID) [PMID 31871319]; RHOH (BioGRID) [PMID 31871319]; RHOJ (BioGRID) [PMID 31871319]; RHOQ (BioGRID) [PMID 31871319]; RHOU (BioGRID) [PMID 31871319]; RHOV (BioGRID) [PMID 31871319]; RND1 (BioGRID) [PMID 31871319]; RND2 (BioGRID) [PMID 31871319]; RND3 (BioGRID) [PMID 31871319]; RPN1 (BioGRID) [PMID 34079125]; RPN2 (BioGRID) [PMID 34079125]; RPS6KA2 (BioGRID) [PMID 31678930]; SEC61B (BioGRID) [PMID 34079125].
SLC6A15 interacts with SEC62 (BioGRID) [PMID 33961781, 34079125]; SFXN5 (IntAct/BioGRID) [PMID 28514442, 33961781]; SLC38A7 (IntAct) [PMID 32296183]; SLC41A2 (IntAct) [PMID 32296183]; SPPL3 (IntAct/BioGRID) [PMID 28514442, 33961781]; SSR1 (BioGRID) [PMID 34079125]; STX12 (BioGRID) [PMID 35271311]; STX4 (BioGRID) [PMID 34079125]; STX6 (BioGRID) [PMID 34079125]; STX7 (BioGRID) [PMID 34079125, 35271311]; STYK1 (IntAct/BioGRID) [PMID 35384245]; TEX2 (IntAct/BioGRID) [PMID 28514442, 33961781]; TEX29 (IntAct/BioGRID) [PMID 26186194, 28514442, 33961781]; TGOLN2 (IntAct/BioGRID) [PMID 29568061, 35696571]; TLCD1 (IntAct/BioGRID) [PMID 28514442, 33961781]; TMEM17 (IntAct/BioGRID) [PMID 26638075]; TMEM216 (IntAct/BioGRID) [PMID 26638075]; TMEM41B (BioGRID) [PMID 30352685]; TMEM60 (IntAct) [PMID 32296183]; TMPPE (IntAct/BioGRID) [PMID 28514442, 33961781]; TMT1A (BioGRID) [PMID 34079125]; TMTC4 (IntAct/BioGRID) [PMID 28514442, 33961781]; TP53 (BioGRID) [PMID 32807901]; VAMP3 (BioGRID) [PMID 35271311]; VAPB (IntAct/BioGRID) [PMID 26186194, 28514442, 33961781].
SLC6A15 interacts with VPS33B (BioGRID) [PMID 29778605]; ZFPL1 (BioGRID) [PMID 34079125].